Pathway: Presynaptic function of Kainate receptors
Species: Rattus norvegicus
Database: Reactome, Enrichment Map gene sets
Identifier: R-RNO-500657.1
Note: members projected from human orthologs

Genes (1):
- Grik3 (glutamate ionotropic receptor kainate type subunit 3)
